Set: Ciliated epithelial cells in Lung
Species: Homo sapiens
Database: Enrichr library Descartes Cell Types and Tissue 2021
Set type: marker genes of a cell type
Resource: https://descartes.brotmanbaty.org/bbi/human-gene-expression-during-development/

Genes (487):
AADACL2, ABCA13, ADGB, ADGRF2P, ADPRS, AGBL2, AGR3, AK7, AK8, AK9, AKAP14, ALDH3B1, ALG1L1P, ANGPTL5, ANKDD1B, ANKFN1, ANKK1, ANKRD45, ANKRD66, ANXA13, APOBEC4, ARMC2, ARMC3, ARMH1, ASB14,
ATP4B, AXDND1, B9D1, BBOF1, BCYRN1, BTG4, C10orf67, C10orf95, C11orf16, C11orf52, C16orf46, C1orf141, C1orf87, C1QTNF8, C21orf58, C22orf15, C22orf23, C2orf81, C6, C6orf118, C6orf52, C7orf57, C8B, C8orf34, CABCOCO1,
CACNG6, CAPN13, CAPN8, CAPS, CAPS2, CAPSL, CASC2, CATIP, CATSPERD, CC2D2A, CCDC13, CCDC146, CCDC157, CCDC160, CCDC17, CCDC170, CCDC181, CCDC190, CCDC30, CCDC33, CCDC39, CCDC39-AS1, CCDC40, CCDC60, CCDC74A,
CCDC74B, CCDC78, CCDC81, CCDC89, CCL15, CCNA1, CCNO, CD164L2, CDH26, CDHR4, CDNF, CEP126, CEP19, CERKL, CETN2, CFAP100, CFAP107, CFAP119, CFAP126, CFAP141, CFAP144, CFAP157, CFAP184, CFAP206, CFAP20DC,
CFAP210, CFAP221, CFAP251, CFAP263, CFAP276, CFAP298, CFAP299, CFAP300, CFAP43, CFAP44, CFAP45, CFAP46, CFAP47, CFAP52, CFAP53, CFAP54, CFAP57, CFAP58, CFAP61, CFAP65, CFAP69, CFAP70, CFAP73, CFAP77, CFAP90,
CFAP91, CFAP95, CFAP96, CHST6, CHST9, CIBAR2, CIMAP1B, CIMAP3, CIMIP1, CIMIP2B, CIMIP2C, CIMIP5, CIMIP6, CLDN8, CLEC19A, CLXN, CNGA4, COL28A1, CRISP2, CSPP1, DAW1, DCDC1, DCDC2B, DERL3, DIO1,
DLEC1, DLG5-AS1, DNAAF1, DNAAF11, DNAAF19, DNAAF2, DNAAF4, DNAAF6, DNAAF8, DNAH1, DNAH10, DNAH11, DNAH12, DNAH2, DNAH3, DNAH5, DNAH6, DNAH7, DNAH9, DNAI1, DNAI2, DNAI3, DNAI4, DNAI7, DNAJB13,
DNAL1, DNALI1, DOC2A, DPCD, DRC1, DRC10, DRC12, DRC2, DRC3, DRC5, DRC7, DRC9, DTHD1, DYDC1, DYDC2, DYNLRB2, DYNLT2B, DYNLT4, DYNLT5, DZANK1, ECT2L, EEF1B2P4, EEF1B2P5, EFCAB10, EFCAB12,
EFCAB6, EFHB, EFHC1, ENKD1, ENKUR, ENO4, ERICH3, ERLN, ESRRG, EYA1, FABP6, FAM181A, FAM181A-AS1, FAM216B, FAM221B, FAM227A, FAM229B, FAM238C, FAM47E, FAM81B, FAM86JP, FANK1, FBXL13, FBXO15, FBXW10,
FBXW9, FHAD1, FLACC1, FMO3, FOXJ1, FOXN4, FRMPD2, FSIP1, FTO-IT1, FUZ, GAS2L2, GBP6, GJB7, GLB1L2, GOLGA2P5, GON7, GRIN3B, GSTA2, GSTA3, HAGHL, HCG14, HHATL, HHLA2, HMGB1P16, HOATZ,
HSPBP1, HYDIN, IFT22, IFT38, IFT54, IFT56, IFT57, IFT70A, IK, IL5RA, IQANK1, IQCH, IQUB, KATNIP, KCNE1, KCNJ16, KCNRG, KIF27, KIF6, KIF9, KLHDC9, LCA5, LCA5L, LDLRAD1, LEKR1,
LGSN, LIAT1, LINC00589, LINC00939, LINC01590, LKAAEAR1, LMNTD1, LMO1, LPAR3, LPO, LRGUK, LRP2BP, LRRC10B, LRRC18, LRRC23, LRRC26, LRRC34, LRRC37A5P, LRRC43, LRRC46, LRRC56, LRRC71, LRRC73, LRRC9, LRRIQ1,
LRRIQ3, LRTOMT, MAK, MAP3K19, MAPK15, MARCHF10, MAT1A, MDH1B, MEIG1, METAZOA SRP, MIR7515, MNS1, MOBP, MORN2, MORN5, MRLN, MROH9, MYCBPAP, NAT1, NEK10, NEK11, NEK5, NHLRC4, NME5, NME9,
NPHP1, NRAD1, NRAV, NUDT7, NWD1, ODAD1, ODAD2, ODAD3, ODAD4, OMG, OR5G5P, OSCP1, PACRG, PIERCE1, PIERCE2, PIH1D2, PITPNM1, PLA2G10, PLEKHG7, PLEKHS1, PLPP2, PLPPR3, PPIL6, PPOX, PPP1R16A,
PPP1R42, PRR29, PRSS54, PTPN20CP, PTPRT, RAB36, RABL2A, RABL2B, RGS22, RHPN1-AS1, RIBC1, RIBC2, RIIAD1, RNF157-AS1, RNF32, RNU4-46P, ROPN1L, RP1, RPGR, RPGRIP1L, RPL21P54, RPL30P7, RSPH1, RSPH10B, RSPH10B2,
RSPH14, RSPH4A, RSPH9, RUVBL2, SAMD15, SAPCD1-AS1, SAXO2, SAXO4, SCGB2A1, SEC14L3, SERPINA6, SERPINI2, SLC22A4, SLC27A2, SLC28A2, SLC44A4, SLC9C2, SNOU13, SNTN, SOX30, SPACA9, SPAG16, SPAG17, SPAG6, SPAG8,
SPATA17, SPATA18, SPATA33, SPATA4, SPATA6L, SPATS1, SPEF1, SPEF2, SPMIP6, SRD5A2, SRGAP3-AS2, ST6GALNAC2, STK33, STMND1, STOML3, STOX1, SYNPR-AS1, SYT8, TCF24, TCTN2, TEKT1, TEKT2, TEKT3, TEKT4, TEX26,
TEX56P, TGM3, TIGD4, TMC5, TMEM190, TMEM212, TMEM231, TMEM232, TMEM67, TMPRSS7, TOGARAM2, TP53AIP1, TP73, TPPP3, TREM1, TRIP13, TSNAXIP1, TSPAN19, TTC16, TTC21A, TTC23L, TTC29, TTC34, TTLL10, TTLL13,
TTLL6, TTLL9, TUBA4B, UBXN10, UGT2B17, ULK4, UMODL1-AS1, UROC1, USP2, USP2-AS1, VNN3P, VWA3A, VWA3B, VWA5B1, WDR38, WDR49, WDR54, WDR86-AS1, WDR93, WFDC6, Y RNA, ZBBX, ZC2HC1C, ZDHHC1, ZDHHC11,
ZMYND10, ZMYND10-AS1, ZMYND12, ZNF19, ZNF20, ZNF273, ZNF295-AS1, ZNF391, ZNF474, ZNF497, ZNF584, ZSCAN1
